Organism: Drosophila melanogaster
Source: FlyEnrichr library GO Biological Process GeneRIF
Set type: genes linked to the term through PubMed papers that mention both

Genes (18):
192347, Toll-6, Tep4, mir-964, ush, dl, pav, Mhc, Dif, Tl, Drs, cact, wntD, mir-958, jumu, foxo, SPE, Gp93

Gene set: toll-like receptor signaling pathway (GO:0002224)
